Organism: Homo sapiens
Source: MSigDB 2026.2.Hs, GO molecular function

Members (12):
- DNAJB11 (DnaJ heat shock protein family (Hsp40) member B11)
- PFDN6 (prefoldin subunit 6)
- PFDN5 (prefoldin subunit 5)
- TIMM10 (translocase of inner mitochondrial membrane 10)
- PFDN4 (prefoldin subunit 4)
- VBP1 (VHL binding protein 1)
- PFDN2 (prefoldin subunit 2)
- TIMM10B (translocase of inner mitochondrial membrane 10B)
- AIP (AHR interacting HSP90 co-chaperone)
- TIMM9 (translocase of inner mitochondrial membrane 9)
- TTC1 (tetratricopeptide repeat domain 1)
- PFDN1 (prefoldin subunit 1)

Gene set: GOMF_UNFOLDED_PROTEIN_HOLDASE_ACTIVITY
unfolded protein holdase activity
Exact source: GO:0140309
